# RNA exonuclease activity, producing 5'-phosphomonoesters

Organism: Pseudomonas aeruginosa PAO1
Source: Gene Ontology annotations
Aspect: molecular function
Evidence codes: IEA electronic annotation

Catalysis of the hydrolysis of ester linkages within ribonucleic acids by removing nucleotide residues from the 3' or 5' end to yield 5' phosphomonoesters.

Genes annotated directly (2):
- orn (oligoribonuclease): enables, IEA
- rnt (ribonuclease T): enables, IEA

Further genes annotated to more specific terms (7):
- PA1575 (hypothetical protein)
- PA3200 (hypothetical protein)
- pnp (polynucleotide phosphorylase)
- rnd (ribonuclease D)
- rnr (exoribonuclease R)
- rph (ribonuclease PH)
- sbcB (exonuclease I)

Identifier: GO:0016896
Synonyms: exoribonuclease activity, producing 5' phosphomonoesters; exoribonuclease activity, producing 5'-phosphomonoesters
Parent terms: is a RNA exonuclease activity
Child terms with annotated genes: 3'-5'-RNA exonuclease activity (7); 5'-3' RNA exonuclease activity (1); ribonuclease D activity (1)
